Organism: Homo sapiens
Source: Probes & Drugs

Targets (4):
- POLB (DNA polymerase beta): biochemical pActivity 4.05
- ALDH1A1 (aldehyde dehydrogenase 1 family member A1): biochemical pActivity 4.55
- TGR: biochemical pActivity 4.35
- LEF: biochemical pActivity 4.9

Compound: PD232966
